# cholestenol delta-isomerase activity

Organism: Homo sapiens
Source: Gene Ontology annotations
Aspect: molecular function
Evidence codes: EXP inferred from experiment; IEA electronic annotation

Catalysis of the reaction: 5-alpha-cholest-7-en-3-beta-ol = 5-alpha-cholest-8-en-3-beta-ol.

Genes annotated directly (2):
- EBP (EBP cholestenol delta-isomerase): enables, EXP PMID:12760743; EXP PMID:8798407; EXP PMID:9894009; IEA
- EBPL (EBP like): enables, IEA

Identifier: GO:0047750
Synonyms: cholestenol D-isomerase activity
Parent terms: is a intramolecular oxidoreductase activity, transposing C=C bonds
